# cholesterol O-acyltransferase activity

Organism: Bos taurus
Source: Gene Ontology annotations
Aspect: molecular function
Evidence codes: IBA biological aspect of ancestor; IEA electronic annotation

Catalysis of the reaction: acyl-CoA + cholesterol = a cholesterol ester + CoA.

Genes annotated directly (3):
- SOAT2 (sterol O-acyltransferase 2): enables, IEA; IBA
- SOAT1 (sterol O-acyltransferase 1): enables, IEA
- ACAT1 (acetyl-CoA acetyltransferase 1): enables, IEA

Identifier: GO:0034736
Synonyms: acylcoenzyme A:cholesterol O-acyltransferase activity
Parent terms: is a sterol O-acyltransferase activity
